triplet codon-amino acid adaptor activity
Homo sapiens, Gene Ontology annotations

The codon binding activity of a tRNA that positions an activated amino acid, mediating its insertion at the correct point in the sequence of a nascent polypeptide chain during protein synthesis.

Identifier: GO:0030533
Parent terms: is a mRNA binding; is a molecular adaptor activity
Aspect: molecular function
Evidence codes: IEA electronic annotation

Genes annotated directly: enables, IEA (79):
GUSBP2, HCG15, Homo sapiens (human) HSALNT0102970, Homo sapiens (human) HSALNT0293906, Homo sapiens (human) HSALNT0293907, Homo sapiens (human) HSALNT0333340, Homo sapiens (human) HSALNT0333346, Homo sapiens (human) HSALNT0333347, Homo sapiens (human) HSALNT0333348, Homo sapiens (human) HSALNT0333351, Homo sapiens (human) HSALNT0333352, Homo sapiens (human) HSALNT0333353, Homo sapiens (human) HSALNT0333367, Homo sapiens (human) non-protein coding lnc-ABT1-3:1, Homo sapiens (human) non-protein coding lnc-ABT1-3:11, Homo sapiens (human) non-protein coding lnc-ABT1-3:12, Homo sapiens (human) non-protein coding lnc-ABT1-3:13, Homo sapiens (human) non-protein coding lnc-ABT1-3:14, Homo sapiens (human) non-protein coding lnc-ABT1-3:4, Homo sapiens (human) non-protein coding lnc-ABT1-3:5, Homo sapiens (human) non-protein coding lnc-ABT1-3:6, Homo sapiens (human) non-protein coding lnc-ABT1-3:7, Homo sapiens (human) non-protein coding lnc-ABT1-3:8, Homo sapiens (human) non-protein coding lnc-ABT1-3:9, Homo sapiens (human) non-protein coding lnc-FNBP1L-2:3,
Homo sapiens (human) non-protein coding lnc-FNBP1L-2:4, Homo sapiens (human) non-protein coding lnc-FNBP1L-2:5, Homo sapiens (human) non-protein coding lnc-TRIM55-1:10, Homo sapiens (human) non-protein coding lnc-TRIM55-1:12, Homo sapiens (human) non-protein coding lnc-TRIM55-1:13, Homo sapiens (human) non-protein coding lnc-TRIM55-1:14, Homo sapiens (human) non-protein coding lnc-TRIM55-1:9, Homo sapiens (human) non-protein coding lnc-ZNF391-5:2, Homo sapiens (human) non-protein coding lnc-ZNF391-5:4, Homo sapiens (human) non-protein coding lnc-ZNF391-5:5, Homo sapiens (human) non-protein coding lnc-ZSCAN10-4:2, Homo sapiens (human) non-protein coding lnc-ZSCAN10-4:3, Homo sapiens (human) non-protein coding lnc-ZSCAN23-3:3, Homo sapiens (human) novel transcript, LINC00240, LINC00324, LINC00533, LINC00680, LINC01012, LINC01556, LINC01608, LINC01623, LINC01766, LINC01783, LINC01962,
LINC02739, LINC03126, LOC101928626, LOC101928743, LOC102723575, LOC105371254, LOC107984619, LOC124901287, LOC124901291, LOC124901296, LOC124904001, LOC124904403, LOC124906556, MIR12136, MT-TF, MT-TH, MT-TL1, MT-TN, MT-TQ, MT-TS1, MT-TT, MT-TY, NMTRQ-TTG12-1, NMTRS-TGA3-1, POLG-DT,
SCAND3-AS1, TRP-GGG1-1, TRSUP-TTA1-1, TRU-TCA3-1

Complexes and other annotated entities (245):
- HSALNT0333409: enables, IEA
- tRNA-Gln-NUG2: enables, IEA
- P-site tRNA from Homo sapiens (PDB 6ZM5, chain x): enables, IEA
- non-protein coding lnc-DUOX1-2:1: enables, IEA
- HSALNT0290477: enables, IEA
- tRNA Leu ??AA: enables, IEA
- HSALNT0374601: enables, IEA
- tRNA from Homo sapiens (PDB 6ZP4, chain 1): enables, IEA
- long intergenic non-protein coding RNA 2739: enables, IEA
- HSALNT0363396: enables, IEA
- non-protein coding lnc-OR6S1-5:2: enables, IEA
- long non-coding RNA NONHSAT149772.1: enables, IEA
- non-protein coding lnc-ZBED9-2:3: enables, IEA
- tRNA-Gln: enables, IEA
- HSALNT0334803: enables, IEA
- HSALNT0014547: enables, IEA
- SNORD15A: enables, IEA
- tRNA-Glu: enables, IEA
- tRNA-OTHER: enables, IEA
- HSALNT0226902: enables, IEA
- long intergenic non-protein coding RNA 1145 (LINC01145): enables, IEA
- mt-tRNA from Homo sapiens (PDB 7A5K, chain 24): enables, IEA
- non-protein coding lnc-UBC-3:1: enables, IEA
- HSALNT0295176: enables, IEA
- HSALNT0258403: enables, IEA
- HSALNT0175574: enables, IEA
- non-protein coding lnc-COMMD3-8:1: enables, IEA
- non-protein coding lnc-ZNF213-3:1: enables, IEA
- novel transcript, antisense to MTRNR2L1: enables, IEA
- partial tRNA-Tyr: enables, IEA
- LHRI_LNC1610.1: enables, IEA
- HSALNT0014197: enables, IEA
- tRNA-His-tRNA-Ser from Homo sapiens (PDB 9EY1, chain T): enables, IEA
- TRS-AGA2-3: enables, IEA
- HSALNT0025600: enables, IEA
- non-protein coding lnc-RNASE4-2:1: enables, IEA
- tRNA-ARG,CCG-1 from Homo sapiens (PDB 9C3H, chain S4): enables, IEA
- mt-tRNA-His-CCA from Homo sapiens (PDB 9EY2, chain T): enables, IEA
- non-protein coding lnc-HIST1H2BI-2:4: enables, IEA
- non-protein coding lnc-HES7-1:1: enables, IEA
- HSALNT0040591: enables, IEA
- non-protein coding lnc-OR4D9-1:1: enables, IEA
- RNA (76-MER) from Homo sapiens (PDB 9GMX, chain T): enables, IEA
- non-protein coding lnc-OR6S1-5:3: enables, IEA
- tRNA-Arg: enables, IEA
- non-protein coding lnc-MCRIP2-1:1: enables, IEA
- non-protein coding lnc-NR1D1-1:6: enables, IEA
- non-protein coding lnc-MAP1LC3B-7:1: enables, IEA
- tRNA-Lys: enables, IEA
- HSALNT0295240: enables, IEA
- HSALNT0014726: enables, IEA
- non-protein coding lnc-POM121L2-3:1: enables, IEA
- LHRI_LNC173.1: enables, IEA
- non-protein coding lnc-ZNF200-1:2: enables, IEA
- LHRI_LNC718.1: enables, IEA
- long intergenic non-protein coding RNA 1145, transcript variant 8 (LINC01145): enables, IEA
- non-protein coding lnc-HFE2-1:1: enables, IEA
- non-protein coding lnc-OR2J1-12:1: enables, IEA
- non-protein coding lnc-MDM4-11:1: enables, IEA
- non-protein coding lnc-OR6S1-5:1: enables, IEA
- non-protein coding lnc-MFAP2-53:2: enables, IEA
- non-protein coding lnc-OSBP-1:4: enables, IEA
- non-protein coding lnc-HIST1H2AH-5:1: enables, IEA
- non-protein coding lnc-GPX6-3:1: enables, IEA
- HSALNT0289553: enables, IEA
- PREDICTED lncRNA (TCONS_00007259): enables, IEA
- HSALNT0207846: enables, IEA
- LHRI_LNC456.1: enables, IEA
- HSALNT0189813: enables, IEA
- LHRI_LNC2044.1: enables, IEA
- tRNA-pseudo Likely pseudogene: enables, IEA
- HSALNT0376275: enables, IEA
- HSALNT0040592: enables, IEA
- long intergenic non-protein coding RNA 1138: enables, IEA
- partial tRNA-Asn: enables, IEA
- tRNA Lys3 from Homo sapiens (PDB 7MRL, chain A): enables, IEA
- human tRNA-Gln (70-MER) from Homo sapiens (PDB 8OKD, chain X): enables, IEA
- HSALNT0172877: enables, IEA
- RNA (76-MER) from Homo sapiens (PDB 8UAU, chain R): enables, IEA
- HSALNT0103134: enables, IEA
- non-protein coding lnc-MTRNR2L1-6:1: enables, IEA
- non-protein coding lnc-PPIAL4F-3:6: enables, IEA
- non-protein coding lnc-NR1D1-1:5: enables, IEA
- HSALNT0389677: enables, IEA
- non-protein coding lnc-PPIAL4D-19:11: enables, IEA
- transfer RNA-Thr: enables, IEA
- tRNA-Gln precursor with 3' trailer RNA from Homo sapiens (PDB 8RR3, chain T): enables, IEA
- non-protein coding lnc-CEBPD-12:1: enables, IEA
- TRK-TTT14-1: enables, IEA
- long intergenic non-protein coding RNA 1145, transcript variant 4 (LINC01145): enables, IEA
- HSALNT0258402: enables, IEA
- non-protein coding lnc-GNGT2-1:1: enables, IEA
- HSALNT0103154: enables, IEA
- non-protein coding lnc-PPIAL4D-19:2: enables, IEA
- tRNA-Ile: enables, IEA
- HSALNT0103063: enables, IEA
- tRNA-Thr: enables, IEA
- HSALNT0002261: enables, IEA
- non-protein coding lnc-FANCI-1:10: enables, IEA
- HSALNT0295178: enables, IEA
- partial tRNA-Leu: enables, IEA
- partial tRNA-Thr: enables, IEA
- tRNAAsp from Homo sapiens (PDB 8OMR, chain C): enables, IEA
- non-protein coding lnc-PPIAL4F-3:5: enables, IEA
- LHRI_LNC1146.1: enables, IEA
- HSALNT0295288: enables, IEA
- transfer RNA-His: enables, IEA
- LHRI_LNC2043.1: enables, IEA
- pre-tRNA-Arg from Homo sapiens (PDB 9ENF, chain C): enables, IEA
- non-protein coding lnc-OSBP-1:3: enables, IEA
- non-protein coding lnc-ZNF322-5:1: enables, IEA
- A/P site tRNA [Homo sapiens] from Homo sapiens (PDB 9B0Q, chain AP): enables, IEA
- transfer RNA-Ser: enables, IEA
- non-protein coding lnc-PPIAL4D-19:3: enables, IEA
- HSALNT0014546: enables, IEA
- TRG-CCC6-1: enables, IEA
- tRNA-Phe: enables, IEA
- LHRI_LNC315.1: enables, IEA
- CFAP418 antisense RNA 1: enables, IEA
- long intergenic non-protein coding RNA 1145: enables, IEA
- miR-HCC1: enables, IEA
- non-protein coding lnc-PRSS16-1:1: enables, IEA
- non-protein coding lnc-FCGR3A-4:1: enables, IEA
- HSALNT0279529: enables, IEA
- RNA (86-MER) from Homo sapiens (PDB 9GMW, chain T): enables, IEA
- HSALNT0279531: enables, IEA
- long intergenic non-protein coding RNA 1145, transcript variant 5 (LINC01145): enables, IEA
- long intergenic non-protein coding RNA 2591 (LINC02591): enables, IEA
- novel transcript, antisense to PLEKHG2: enables, IEA
- HSALNT0290478: enables, IEA
- non-protein coding lnc-NBPF11-1:18: enables, IEA
- long intergenic non-protein coding RNA 2761 (LINC02761): enables, IEA
- NMTRQ-TTG6-1 (nuclear-encoded mitochondrial tRNA-Gln (TTG) 6-1): enables, IEA
- HSALNT0295290: enables, IEA
- tRNA-Pro: enables, IEA
- HSALNT0102935: enables, IEA
- non-protein coding lnc-ZNF649-2:1: enables, IEA
- MT-TA: enables, IEA
- novel transcript, sense overlapping PARVB: enables, IEA
- long non-coding RNA NONHSAT060292.2: enables, IEA
- novel transcript, sense overlapping PPIAL4F: enables, IEA
- P/E tRNA from Homo sapiens (PDB 6Y57, chain B4): enables, IEA
- novel transcript, antisense to UBC: enables, IEA
- HSALNT0191165: enables, IEA
- non-coding RNA: enables, IEA
- tRNA-Leu: enables, IEA
- non-protein coding lnc-OR6S1-2:1: enables, IEA
- TRUND-NNN10-1: enables, IEA
- HSALNT0279506: enables, IEA
- HSALNT0099107: enables, IEA
- HSALNT0295289: enables, IEA
- TRK-CTT15-1: enables, IEA
- non-protein coding lnc-FANCI-1:4: enables, IEA
- TRG-CCC7-1 (tRNA-Gly (CCC) 7-1): enables, IEA
- HSALNT0402822: enables, IEA
- non-protein coding lnc-ARHGAP26-4:12: enables, IEA
- non-protein coding lnc-NBPF12-47:1: enables, IEA
- HSALNT0386738: enables, IEA
- tRNA-Arg from Homo sapiens (PDB 9ENE, chain C): enables, IEA
- HSALNT0014200: enables, IEA
- long non-coding RNA NONHSAT029387.2: enables, IEA
- HSALNT0290476: enables, IEA
- HSALNT0226903: enables, IEA
- long intergenic non-protein coding RNA 1145, transcript variant 7 (LINC01145): enables, IEA
- tRNA-Asn: enables, IEA
- long intergenic non-protein coding RNA 1145, transcript variant 3 (LINC01145): enables, IEA
- HSALNT0258400: enables, IEA
- HSALNT0258398: enables, IEA
- HSALNT0099106: enables, IEA
- HSALNT0103115: enables, IEA
- HSALNT0103262: enables, IEA
- HSALNT0333434: enables, IEA
- HSALNT0103133: enables, IEA
- TRSUP-CTA1-1: enables, IEA
- tRNA-Tyr precursor with 3' trailer from Homo sapiens (PDB 8RR1, chain T): enables, IEA
- lncAB3.1: enables, IEA
- transfer RNA-Ser (UCN): enables, IEA
- HSALNT0172875: enables, IEA
- TRC-GCA25-1: enables, IEA
- non-protein coding lnc-RAB23-16:1: enables, IEA
- TRK-CTT12-1: enables, IEA
- HSALNT0211916: enables, IEA
- HSALNT0047867: enables, IEA
- HSALNT0103118: enables, IEA
- HSALNT0189812: enables, IEA
- non-protein coding lnc-PDE7A-2:1: enables, IEA
- non-protein coding lnc-PPIAL4D-19:4: enables, IEA
- non-protein coding lnc-TRIM27-18:1: enables, IEA
- non-protein coding lnc-TMPO-1:1: enables, IEA
- tRNA Phe: enables, IEA
- non-protein coding lnc-GNGT2-1:2: enables, IEA
- tRNA-Val: enables, IEA
- tRNA-Ser 1: enables, IEA
- partial tRNA-Gln: enables, IEA
- transfer RNA: enables, IEA
- non-protein coding lnc-MTA3-6:1: enables, IEA
- mitochondrial tRNA from Homo sapiens (PDB 7OI8, chain z): enables, IEA
- long intergenic non-protein coding RNA 1145, transcript variant 2 (LINC01145): enables, IEA
- non-protein coding lnc-PPIAL4D-19:5: enables, IEA
- HSALNT0279505: enables, IEA
- NMTRQ-CTG1-1: enables, IEA
- HSALNT0103126: enables, IEA
- long intergenic non-protein coding RNA 869: enables, IEA
- tRNA-Ser (UCN): enables, IEA
- tRNA-Cys: enables, IEA
- tRNA-His: enables, IEA
- HSALNT0103324: enables, IEA
- Mitochondrial Precursor tRNA-Tyr from Homo sapiens (PDB 7ONU, chain T): enables, IEA
- P/E site tRNA [Homo sapiens] from Homo sapiens (PDB 9B0Q, chain PE): enables, IEA
- HSALNT0025601: enables, IEA
- HSALNT0103103: enables, IEA
- Mitochondrial Precursor tRNA-His(5,Ser) from Homo sapiens (PDB 8CBK, chain T): enables, IEA
- non-protein coding lnc-PRIM2-4:1: enables, IEA
- TRC-ACA1-1: enables, IEA
- tRNA-Tyr: enables, IEA
- HSALNT0231814: enables, IEA
- A/P site tRNA [Homo sapiens] from Homo sapiens (PDB 9B0S, chain aP): enables, IEA
- tRNA-Gln-NUG1: enables, IEA
- TRS-AGA6-1: enables, IEA
- non-protein coding lnc-NARF-2:2: enables, IEA
- RNA (65-MER) from Homo sapiens (PDB 9ERF, chain T): enables, IEA
- HSALNT0295472: enables, IEA
- HSALNT0099105: enables, IEA
- ATOH7 (atonal bHLH transcription factor 7): enables, IEA
- non-protein coding lnc-OR4D9-1:3: enables, IEA
- HSALNT0014545: enables, IEA
- HSALNT0002300: enables, IEA
- HSALNT0258399: enables, IEA
- HSALNT0289556: enables, IEA
- non-protein coding lnc-HHIPL2-1:5: enables, IEA
- HSALNT0231815: enables, IEA
- non-protein coding lnc-MCRIP2-1:2: enables, IEA
- non-protein coding lnc-PPIAL4D-19:1: enables, IEA
- HSALNT0213036: enables, IEA
- non-protein coding lnc-HIST1H2BI-3:1: enables, IEA
- LHRI_LNC1645.1: enables, IEA
- HSALNT0076578: enables, IEA
- novel transcript: enables, IEA
- NMTRQ-TTG8-1: enables, IEA
- A-site tRNA-Asp from Homo sapiens (PDB 7Y7C, chain V): enables, IEA
- Mitochondrial Precursor tRNA-His(0,Ser) from Homo sapiens (PDB 8CBL, chain T): enables, IEA
- HSALNT0128822: enables, IEA
- TRQ-TTG7-1: enables, IEA
- non-protein coding lnc-RNASE4-1:1: enables, IEA
- mitochondrion pre-tRNA-Tyr from Homo sapiens (PDB 8Z1G, chain T): enables, IEA
